# mitochondrial DNA repair (GO:0043504)

Organism: Rattus norvegicus
Source: miEAA, GO Annotations indirect mature

microRNAs (7):
rno-miR-7a-5p, rno-miR-30c-5p, rno-miR-7b, rno-miR-34a-5p, rno-miR-181a-5p, rno-miR-30a-5p, rno-miR-30b-5p
